Organism: Rattus norvegicus
Source: Rat Genome Database disease ontology annotations
Evidence codes: ISO sequence orthology

Genes annotated directly (5):
- Adamts13 (ADAM metallopeptidase with thrombospondin type 1 motif, 13): ISO from ClinVar PMID:21676167
- Cd36 (CD36 molecule): ISO from ClinVar PMID:25741868
- Fbn1 (fibrillin 1): ISO from ClinVar PMID:25741868
- Hmgcl (3-hydroxy-3-methylglutaryl-CoA lyase): ISO from ClinVar PMID:12746442
- Was (WASP actin nucleation promoting factor): ISO from ClinVar PMID:11167787

Disease: Ecchymosis
Extravasation of blood into the skin, resulting in a nonelevated, rounded or irregular, blue or purplish patch, larger than a petechia.
Identifier: DOID:9009028
Synonyms: Ecchymoses
Parent terms: is a blood coagulation disease; is a Skin Manifestations; is a Hemorrhage
